Sall2 (spalt like transcription factor 2)
Mus musculus, TFLink, small- and large-scale evidence

Targets (2):
- Cdkn1a (cyclin dependent kinase inhibitor 1A)
- Bax (BCL2-associated X protein)
